Organism: Homo sapiens
Source: Rat Genome Database disease ontology annotations
Evidence codes: EXP inferred from experiment; IAGP association of genotype and phenotype

Genes annotated directly (1):
- TBX20 (T-box transcription factor 20): EXP from CTD; IAGP from ClinVar; IAGP from OMIM; 4 more

Disease: atrial heart septal defect 4
An atrial heart septal defect type 4 that has material basis in mutation in the TBX20 gene.
Identifier: DOID:0110109
Synonyms: ASD4; atrial septal defect 4; TBX20-related condition; TBX20-RELATED DISORDER
Parent terms: is a atrial heart septal defect; is a genetic disease
